Organism: Xenopus tropicalis
Source: Gene Ontology annotations
Aspect: biological process
Evidence codes: IBA biological aspect of ancestor

Genes annotated directly: involved in, IBA (22):
- atp8a2 (ATPase, aminophospholipid transporter, class I, type 8A, member 2)
- atp10d (ATPase, class V, type 10D)
- atp11c (ATPase, class VI, type 11C)
- slc66a2 (solute carrier family 66 member 2, gene 1)
- atp8a1 (ATPase, aminophospholipid transporter (APLT), class I, type 8A, member 1)
- atp8b4 (ATPase, class I, type 8B, member 4)
- slc66a2.2 (solute carrier family 66 member 2, gene 2)
- atp11a (ATPase, class VI, type 11A)
- atp9a (ATPase, class II, type 9A)
- atp11b (ATPase, class VI, type 11B)
- atp8b1
- XB994119
- tmem30a (transmembrane protein 30A)
- ano4 (anoctamin 4)
- ano7 (anoctamin 7)
- tmem30b (transmembrane protein 30B)
- atp9b (ATPase, class II, type 9B)
- atp8b3 (ATPase, aminophospholipid transporter, class I, type 8B, member 3)
- ano3 (anoctamin 3)
- atp10b (ATPase, class V, type 10B)
- atp10a (ATPase, class V, type 10A)
- ano5 (anoctamin 5)

Further genes annotated to more specific terms (19):
- ano6 (anoctamin 6)
- ano9 (anoctamin 9)
- LOC100489081
- LOC100490855 (anoctamin-9)
- LOC100497953 (uncharacterized LOC100497953)
- LOC101731311
- LOC101732476 (anoctamin-9)
- LOC101732542 (anoctamin-9-like)
- LOC116409852
- mfsd2a (major facilitator superfamily domain containing 2A)
- plscr1
- plscr2
- plscr3
- plscr4
- plscr5
- xkr4 (XK related 4)
- xkr6 (X-linked Kx blood group related 6)
- xkr7 (X-linked Kx blood group related 7)
- xkr8 (X-linked Kx blood group related 8)

GO term: phospholipid translocation
The movement of a phospholipid molecule from one leaflet of a membrane bilayer to the opposite leaflet.
Identifier: GO:0045332
Parent terms: is a phospholipid transport; is a lipid translocation
Child terms with annotated genes: plasma membrane phospholipid scrambling (18); lysophospholipid translocation (1)
